Organism: Homo sapiens
Source: ChEA3 tissue library, ovary
Content: genes co-expressed with the factor in samples of this tissue

Co-expressed genes (300):
ZNF816, ZNF808, ZNF701, ZNF184, CARNMT1, ZNF823, ZNF468, PDIK1L, TRUB1, ZNF726, FASTKD1, DENND1B, ZNF137P, CMPK1, RWDD4, FOXN2, ZNF624, STXBP3, TM9SF2, VCPIP1, MFSD8, ATG5, SP3, ZNF525, FHIP2A,
TADA1, ZNF148, PTAR1, CUL2, CTD-2561J22.2, ZNF543, ZDHHC20, DCUN1D1, COP1, TWF1, C5orf24, RP11-64D22.1, RLF, CEP295, HCFC2, SCYL2, SPAST, TRAPPC13, XPO1, ZNF600, CFAP97, OSBPL8, IDE, TMTC3, TRAPPC8,
TMED7, API5, SLMAP, RINT1, DPY19L4, ZNF322, MLH3, CLTC, SCAMP1, MANEA, ZMYM2, UBA6, ZMYM4, MAN1A2, PDS5A, CUL5, CAPZA2, ADSS2, MTMR6, ZNF649, PTBP3, PARPBP, INTS8, GABPA, ARHGAP12,
SEPTIN2, POF1B, GGNBP1, PLEKHF2, MICU2, ABCD3, CAND1, ALDH9A1, GPR160, UBE2Q2, ALCAM, ZBTB33, NCKAP1, CASD1, SLC25A40, SETX, ITCH, FBXL4, MOB1A, ZBTB6, AASDH, TBK1, ZBTB1, G2E3, ATP6V1C1,
ERBIN, ZNF680, SLC25A24, LYPLA1, DMXL1, UHMK1, RPS4XP5, DRAM2, CD46, DNAJB14, ZNF644, ZNF160, SF3B1, WAPL, ARHGAP5, TRAPPC11, CPSF3, ARFIP1, SMARCAD1, LCA5, WDFY1, XPO4, ANKIB1, POLR2M, HLTF,
ZMYM1, ZNF146, OXR1, FBXL3, ZNF572, NDRG3, NARS2, PNRC2, DCLRE1A, ZNF107, SYPL1, PIK3R4, NCOA4, MSANTD4, SLC30A6, DDX6, FYTTD1, CTD-2245F17.3, NBN, ARFGEF1, COPB2, LIN9, ZNF451, RAB22A, RP11-317B17.3,
ADD3, STIL, MZT1, EXOC1, IPO11, PTER, IBTK, SRP9, BTF3L4P2, DSG2, CEBPZ, CTNNB1, IPMK, SREK1IP1, RFK, EXOC5, AFTPH, SNX16, SETD3, IARS1, ZNF227, MAP4K3, ZNF441, LIN7C, MORC3,
RBM27, ZNF800, VEZT, EDEM3, DNAJA2, RUFY2, RNF19A, UQCRBP1, ATP6V1A, STARD6, SRFBP1, BNIP2, WASHC4, AZIN1, RP1-128O3.5, SLC30A9, NDC1, PPP4R3A, RBBP9, COPB1, MEMO1, PCNP, XRCC5, TMED2, SRI,
BNIP3P17, CRYBG3, KIAA0232, LIN54, ATP2C1, POC1B, RP11-378J18.6, TMEM260, FCHO2, HECTD1, ROCK2, RP11-552E4.3, GPA33, C3orf38, ZFYVE16, ZNF879, ZNF684, CEP97, FRS2, ARL5A, USP1, PPA1, RPL21P121, USP28, PRH1-PRR4,
CPNE3, BMPR1A, HNRNPLL, STX19, REEP3, ZNF606, LYSMD3, SOCS4, RP11-259F16.3, GTF3C3, SUCLG2, DDX50, YES1, OR7D4, PAWR, DLD, RP13-580B18.1, STAG2, ASNSD1, RNF13, FKTN, GDI2, RABL3, ZNF836, STXBP5,
USP15, CAPN7, HSD17B12, YWHAZ, NUP205, SLC35A5, NAA35, TRIM60P17, UBR1, RP11-111F5.6, FAM149B1, MYO1A, HMGB1P31, TM9SF3, AGFG1, BIRC6, NPAT, SOCS6, SUV39H2, OR5AN1, RAD21L1, CIBAR1, CDK17, H1-2, GMCL1,
ACTR3, RP11-504G3.4, C11orf40, FBXO28, AADACL3, PIK3C2A, PYURF, MIB1, RP11-216M21.9, HMGB1P19, POLR2B, SLC71A2, PHGR1, SSMEM1, PI4K2B, RP11-368M16.7, FBXO34, ANAPC10, TMEM135, RP11-383G10.3, RP1-138B7.4, TMEM123, RP11-662B19.1, GNPAT, CLCN1

Transcription factor: ZNF845 (zinc finger protein 845)
